# autosomal recessive intellectual developmental disorder 60

Organism: Rattus norvegicus
Source: Alliance of Genome Resources disease annotations
Evidence codes: IEA electronic annotation

An autosomal recessive intellectual developmental disorder that has material basis in homozygous mutation in the TAF13 gene on chromosome 1p13.

Associated genes (1):
- Taf13 (TATA-box binding protein associated factor 13): implicated via orthology, IEA based on TAF13 (Hsa)

Identifier: DOID:0081222
Synonyms: INTELLECTUAL DISABILITY, AUTOSOMAL RECESSIVE 60; Mental Retardation, Autosomal Recessive 60; MRT60; TAF13-RELATED CONDITION
Parent terms: is a autosomal recessive intellectual developmental disorder
